# ABarpaappp

Organism: Caenorhabditis elegans
Source: WormBase anatomy annotations

embryonic cell

Genes expressed here (4):
- egl-18 (Putative transcription factor egl-18): WBPaper00004833
- nhr-2 (Nuclear hormone receptor family member nhr-2): uncertain, WBPaper00002779
- elt-6 (Transcription factor elt-6): WBPaper00004833
- hcp-3 (Histone H3-like centromeric protein hcp-3): uncertain, WBPaper00005281

Genes expressed here: WBPaper00040986 (9):
rbm-26, nhr-171, eor-1, saeg-2, lin-26, zip-8, R144.3, ceh-41, ceh-21

Genes expressed here: enriched, WBPaper00061340 (300):
H41C03.1, cutl-2, dsl-3, C07A4.2, T25B9.1, gpdh-1, drd-1, pod-2, asns-2, ifb-1, gtnt-29, hgo-1, F15B9.8, gst-20, R05D3.9, nhr-163, cpg-24, let-653, tep-1, F53B3.5, bus-18, noah-1, dbd-2, tbx-11, lact-5,
gst-42, elt-3, mab-21, F38B7.2, ras-2, cpn-2, inx-12, kynu-1, gmap-1, Y55B1BL.1, C26F1.1, noah-2, fkb-7, ttr-20, F48F7.3, C48E7.1, T09F5.1, acbp-3, hacl-1, grsp-3, npr-42, acdh-11, hxk-1, nhr-263, B0365.9,
dpy-3, nhx-3, lpr-7, Y45F10A.7, VC5.2, nsy-4, acs-5, igdb-3, cysl-2, prx-3, str-31, nac-1, inx-5, sma-1, K10D3.6, idh-1, F55C9.5, dhs-27, C44C1.1, pcbd-1, wrt-10, cyp-34A1, Y110A2AL.4, D1014.2, C05C8.7,
hadb-1, chw-1, K02E10.4, F46H5.7, vgln-1, clec-1, cyn-6, spin-1, T19C4.1, ptr-23, F26E4.3, ctsa-3.2, F48D6.4, ZK669.2, bus-6, aass-1, let-805, W04H10.6, C55A6.6, acn-1, pgm-2, C47E12.13, acdh-12, Y73C8B.3, gly-6,
ins-34, Y57G11C.31, ugt-58, mfsc-1, D1005.2, sqt-3, Y23H5B.8, Y41G9A.5, F55C9.3, K09G1.1, glam-3, prx-5, gpdh-2, F37C4.4, let-4, K07B1.4, nhr-221, F46E10.2, H40L08.2, unc-52, lfe-2, B0393.5, aco-1, pax-3, F46F11.7,
phlp-2, F31C3.6, C17C3.1, acsd-1, cpg-20, vab-19, F58B6.1, ugt-25, R05H11.2, dhs-28, T05E12.8, T14B4.5, nhx-1, dhs-4, col-76, dpy-7, ech-8, ced-1, fkb-3, rml-5, sym-1, pah-1, Y41D4B.6, sdz-8, nhr-22,
cyp-29A2, dhhc-4, Y58A7A.2, alh-10, fasn-1, dct-6, faxc-1, T20B3.1, idpp-16, nhr-145, C01H6.8, ret-1, clec-196, nhr-62, Y38H8A.1, Y41G9A.10, tdo-2, acox-1.2, Y51H4A.24, gst-12, dpy-14, fbn-1, F46G11.6, F40H3.3, cpg-8,
lrp-1, fln-2, W09D6.5, rml-3, tag-10, cpt-4, nlp-31, C31C9.7, mlt-8, K11H12.7, zip-12, F17C8.9, fbxa-46, ins-33, nhr-94, prx-13, ctg-1, F41C3.2, mup-4, cbl-1, ham-2, C09F9.2, F57B9.1, pmp-2, prx-14,
hch-1, cki-2, nnt-1, cyp-13A10, mcu-1, dhs-21, R148.5, C26B9.3, mlt-11, cyp-13B2, cest-24, ctl-2, ugt-60, prx-12, R12C12.5, B0205.4, pmpl-1, col-121, F32H2.6, maoc-1, mecr-2, lact-8, srlf-31, txdc-12.2, cyp-13B1,
gtnt-51, B0361.9, dnj-20, vab-3, hsp-25, best-14, aldo-2, sra-34, F11E6.9, tag-273, inx-13, hum-4, prx-6, lips-10, cest-33, T19B10.5, qdpr-1, Y54E5A.8, ptr-1, Y106G6D.8, C06C3.4, dpy-2, F53F1.2, mca-2, cal-5,
C29E4.15, dsl-6, nab-1, F27D9.7, him-8, K03B8.8, pdi-2, T24C12.3, ptr-25, best-8, F58H10.1, E04F6.6, pmt-2, Y45F10B.59, dpy-17, ZK402.3, C39B10.7, acox-1.1, nhr-152, ven-1, dpy-11, sru-20, erp-44.2, lam-3, T28C6.8,
M03A1.8, dao-3, aagr-4, pals-1, col-158, txdc-12.1, prx-2, ceeh-1, ifa-3, F40A3.2, rml-4, T01D1.8, nhr-97, dpy-10, fig-1, K08H2.7, clec-78, daf-22, F44E2.4, nhr-34, zig-3, gtnt-2, cht-1, Y102A11A.5, cuti-1

Identifier: WBbt:0006070
Parent terms: is a embryonic cell
